Organism: Homo sapiens
Source: MSigDB 2026.2.Hs, GO biological process

Members (105):
AFF1, BRD4, BTBD18, CCAR2, CCNK, CCNT1, CCNT2, CDC73, CDK12, CDK13, CDK9, CDKL5, CTNNB1, EAF1, EAF2, EAPP, ELL, ELL2, ELL3, ELOA2, ERCC6, GTF2F1, HEXIM1, HMGN1, HNRNPU,
INTS1, INTS10, INTS11, INTS12, INTS13, INTS14, INTS15, INTS2, INTS3, INTS4, INTS5, INTS6, INTS7, INTS8, INTS9, KAT7, LARP7, LDB1, MAP2K1, MED1, MED10, MED11, MED14, MED15, MED16,
MED17, MED18, MED19, MED20, MED21, MED22, MED23, MED24, MED25, MED26, MED27, MED28, MED29, MED30, MED31, MED4, MED6, MED7, MED8, MED9, NCBP1, NCBP2, NELFA, NELFB, NELFCD,
NELFE, PARP1, PPP1CA, PPP1R10, PPP2CA, PPP2R1A, PWWP2A, PWWP2B, RECQL5, RN7SK, RNF168, RNF8, SCAF8, SETD5, SIRT6, SUPT16H, SUPT4H1, SUPT5H, TCEA2, TCERG1, TOX4, VHL, WDR43, WDR82, ZC3H4,
ZC3H6, ZC3H8, ZMYND11, ZMYND8, ZNF326

Gene set: GOBP_REGULATION_OF_DNA_TEMPLATED_TRANSCRIPTION_ELONGATION
regulation of DNA-templated transcription elongation
Exact source: GO:0032784
